Organism: Danio rerio
Source: Alliance of Genome Resources curated wild-type expression (part 3 of 5)
Aspect: zebrafish anatomy

Genes expressed here, continued:
- gne: (Pharyngula:Prim-5, RNA in situ) PMID:24488768
- sp5l: (Pharyngula:Prim-25, RNA in situ); (Segmentation:20-25 somites, RNA in situ); 3 more
- lrrtm2: (Pharyngula:Prim-25, RNA in situ); (Pharyngula:Prim-5, RNA in situ); 3 more
- oxr1a: (Pharyngula:Prim-15, RNA in situ) PMID:32987694; (Adult, RT-PCR) PMID:34111665
- ptprfa: (Pharyngula:Prim-5, RNA in situ) PMID:22326027
- lbx1a: (Pharyngula:Prim-15, RNA in situ) PMID:34411410; (Pharyngula:Prim-5, RNA in situ) PMID:34411410; 2 more
- znrf1: (Segmentation:20-25 somites, RNA in situ); (Segmentation:26+ somites, RNA in situ); 1 more
- lhx1a: (Pharyngula:Prim-25, RNA in situ); (Segmentation:20-25 somites, RNA in situ); 7 more
- plcxd3: (Segmentation:26+ somites, RNA in situ); (Pharyngula:Prim-5, RNA in situ); 5 more
- eno1a: (Pharyngula:Prim-15, RNA in situ); (Pharyngula:Prim-5, RNA in situ); 5 more
- far1: (Pharyngula:Prim-5, RNA in situ); (Segmentation:26+ somites, RNA in situ); 1 more
- pcdh10b: (Hatching:Long-pec, RNA in situ); (Larval:Day 5, RNA in situ); 2 more
- pax6b: (Pharyngula:Prim-15, RNA in situ) PMID:18282108; (Pharyngula:Prim-5, RNA in situ) PMID:17387144; 2 more
- galr1b: (Adult, RT-PCR) PMID:23268327
- rargb: (Pharyngula:Prim-5, RNA in situ); (Segmentation:26+ somites, RNA in situ); 1 more
- hoxa3a: (Pharyngula:Prim-25, RNA in situ); (Segmentation:20-25 somites, RNA in situ); 6 more
- sox19b (SRY-box transcription factor 19b): (Segmentation:20-25 somites, RNA in situ); (Pharyngula:Prim-5, RNA in situ); 5 more
- casz1: (Pharyngula:High-pec, RNA in situ); (Segmentation:26+ somites, RNA in situ); 5 more
- pcdh18a: (Pharyngula:Prim-5, RNA in situ) PMID:18468594; (Hatching:Long-pec, RNA in situ) PMID:18468594
- plxna3: (Segmentation:20-25 somites, RNA in situ) PMID:17699603; (Pharyngula:Prim-5, RNA in situ) PMID:17475806; 3 more
- cfap298: (Segmentation:26+ somites, RNA in situ); (Pharyngula:Prim-25, RNA in situ); 4 more
- stmn1b: (Segmentation:20-25 somites, RNA in situ); (Segmentation:26+ somites, RNA in situ); 1 more
- pdzd4: (Segmentation:20-25 somites, RNA in situ); (Segmentation:26+ somites, RNA in situ); 3 more
- penkb: (Pharyngula:Prim-25, RNA in situ); (Pharyngula:High-pec, RNA in situ); 3 more
- kitb: (Segmentation:26+ somites, RNA in situ); (Pharyngula:Prim-5, RNA in situ); 3 more
- ruvbl2: (Larval:Day 4, RNA in situ) PMID:23858445
- ywhae1: (Pharyngula:Prim-5, RNA in situ) PMID:17127101
- chst11: (Pharyngula:Prim-25, RNA in situ) PMID:19125692; (Pharyngula:Prim-5, RNA in situ) PMID:19125692; 1 more
- linc-arid4a: (Pharyngula:Prim-5, RNA in situ) PMID:22196729
- syt9a: (Pharyngula:Prim-5, RNA in situ); (Segmentation:26+ somites, RNA in situ); 1 more
- ckbb: (Pharyngula:Prim-15, RNA in situ); (Pharyngula:Prim-25, RNA in situ); 4 more
- scn1bb: (Pharyngula:Prim-5, immunohistochemistry) PMID:19020043; (Larval:Protruding-mouth, immunohistochemistry) PMID:19020043; 1 more
- tpt1: (Pharyngula:Prim-5, RNA in situ)
- dclk2a: (Segmentation:20-25 somites, RNA in situ); (Pharyngula:Prim-5, RNA in situ); 3 more
- syn2b: (Pharyngula:Prim-15, RNA in situ) PMID:25239370; (Pharyngula:Prim-5, RNA in situ) PMID:25239370; 2 more
- zdhhc17: (Pharyngula:Prim-5, RNA in situ) PMID:26232532
- pou3f2b: (Pharyngula:Prim-5, RNA in situ) PMID:9016656
- atp1a1b: (Segmentation:20-25 somites, RNA in situ); (Pharyngula:Prim-25, RNA in situ); 3 more
- igsf9b: (Pharyngula:Prim-5, RNA in situ); (Segmentation:26+ somites, RNA in situ); 1 more
- notch3: (Hatching:Long-pec, RNA in situ) PMID:24306108
- plagl2: (Pharyngula:Prim-25, RNA in situ) PMID:16378757; (Hatching:Long-pec, RNA in situ) PMID:16378757
- cldn5a: (Pharyngula:Prim-15, RNA in situ) PMID:20080584; (Pharyngula:Prim-15, RNA in situ) PMID:33323504
- chmp2bb: (Larval:Protruding-mouth, RNA in situ) PMID:30165106
- gjb9a: (Adult, RT-PCR) PMID:18649188
- shdb: (Pharyngula:Prim-5, RNA in situ); (Segmentation:20-25 somites, RNA in situ); 3 more
- ppp1r1c: (Pharyngula:Prim-5, RNA in situ); (Segmentation:26+ somites, RNA in situ); 3 more
- lin28ab: (Pharyngula:Prim-25, RNA in situ); (Segmentation:26+ somites, RNA in situ); 6 more
- stox1: (Segmentation:26+ somites, RNA in situ); (Pharyngula:Prim-15, RNA in situ); 5 more
- pak2b: (Hatching:Long-pec, RNA in situ) PMID:17715297; (Pharyngula:Prim-25, RNA in situ) PMID:17715297; 1 more
- sb:cb234: (Pharyngula:Prim-5, RNA in situ); (Segmentation:26+ somites, RNA in situ); 1 more
- foxp1b: (Hatching:Long-pec, RNA in situ) PMID:17876603; (Pharyngula:Prim-5, RNA in situ) PMID:17876603; 1 more
- kmt2a: (Pharyngula:Prim-5, RNA in situ) PMID:25284327
- dscamb: (Larval:Day 4, RNA in situ) PMID:34136475; (Larval:Protruding-mouth, RNA in situ) PMID:34136475; 2 more
- st8sia2: (Segmentation:26+ somites, RNA in situ); (Pharyngula:Prim-5, RNA in situ); 3 more
- epb41l3a (erythrocyte membrane protein band 4.1 like 3a): (Segmentation:26+ somites, RNA in situ); (Segmentation:20-25 somites, RNA in situ); 2 more
- mir10a: (Larval:Protruding-mouth, RNA in situ) PMID:18167555
- lama2: (Hatching:Long-pec, RNA in situ) PMID:21246659; (Larval:Protruding-mouth, RNA in situ) PMID:21246659; 1 more
- ephb4b: (Pharyngula:Prim-25, RNA in situ); (Pharyngula:Prim-15, RNA in situ)
- neo1a: (Pharyngula:Prim-15, RNA in situ); (Pharyngula:High-pec, RNA in situ); 5 more
- gja9a (gap junction protein alpha 9a): (Adult, RT-PCR) PMID:18649188
- pbxip1b: (Segmentation:26+ somites, RNA in situ); (Pharyngula:Prim-5, RNA in situ); 1 more
- fancc: (Pharyngula:Prim-5, RNA in situ) PMID:19101574
- nox5: (Hatching:Long-pec, RNA in situ) PMID:26662995; (Pharyngula:Prim-5, RNA in situ) PMID:26662995; 1 more
- neurod4: (Pharyngula:Prim-5, RNA in situ); (Pharyngula:Prim-5, RNA in situ) PMID:22265871
- npepps: (Pharyngula:High-pec, RNA in situ); (Hatching:Long-pec, RNA in situ); 2 more
- tnfrsf1a: (Hatching:Long-pec, RNA in situ) PMID:16888647
- chrna6: (Pharyngula:Prim-5, RNA in situ) PMID:19301390
- ppp3cca: (Segmentation:20-25 somites, RNA in situ); (Pharyngula:Prim-15, RNA in situ); 3 more
- calm2a: (Pharyngula:Prim-5, RNA in situ); (Pharyngula:Prim-25, RNA in situ); 3 more
- ywhaqa: (Pharyngula:Prim-5, RNA in situ) PMID:17127101
- nrxn2a: (Pharyngula:Prim-5, RNA in situ) PMID:24218366
- esrrga: (Larval:Protruding-mouth, RNA in situ); (Pharyngula:Prim-5, RNA in situ); 4 more
- evla: (Pharyngula:Prim-15, RNA in situ); (Pharyngula:Prim-5, RNA in situ); 3 more
- rasl11a: (Adult, RT-PCR) PMID:24465396
- sox19a: (Pharyngula:Prim-25, RNA in situ); (Hatching:Long-pec, RNA in situ); 5 more
- sb:cb338: (Pharyngula:Prim-25, RNA in situ); (Segmentation:20-25 somites, RNA in situ); 3 more
- uts2d: (Adult, RT-PCR) PMID:34655691; (Adult, RNA in situ) PMID:34655691; 2 more
- foxb1a: (Pharyngula:Prim-5, RNA in situ) PMID:38850245; (Pharyngula:Prim-15, RNA in situ) PMID:9683740; 7 more
- map9: (Segmentation:20-25 somites, RNA in situ); (Segmentation:26+ somites, RNA in situ); 1 more
- nova2: (Pharyngula:Prim-5, RNA in situ)
- cetn4: (Pharyngula:Prim-5, RNA in situ); (Pharyngula:Prim-25, RNA in situ); 3 more
- si:dkeyp-72g9.4: (Segmentation:26+ somites, RNA in situ); (Segmentation:20-25 somites, RNA in situ); 1 more
- amer3: (Adult, RT-PCR) PMID:31290212
- htr2cl1: (Hatching:Long-pec, RNA in situ) PMID:22521866
- antxr1c: (Pharyngula:Prim-5, RNA in situ) PMID:19308258
- comtb: (Adult, RT-PCR) PMID:28844929
- tppp3: (Pharyngula:Prim-25, RNA in situ); (Pharyngula:Prim-15, RNA in situ); 3 more
- grinaa: (Pharyngula:Prim-5, RNA in situ) PMID:31171717
- zgc:77784 (zgc:77784): (Segmentation:20-25 somites, RNA in situ); (Hatching:Long-pec, RNA in situ); 5 more
- eno2: (Hatching:Pec-fin, RNA in situ) PMID:17897967; (Pharyngula:High-pec, RNA in situ) PMID:17897967; 13 more
- pparaa: (Larval:Protruding-mouth, RNA in situ) PMID:30358936
- tekt1: (Pharyngula:Prim-5, RNA in situ); (Segmentation:26+ somites, RNA in situ); 1 more
- olig3 (oligodendrocyte transcription factor 3): (Pharyngula:Prim-5, RNA in situ) PMID:19425111
- dusp4: (Pharyngula:Prim-5, RNA in situ); (Segmentation:20-25 somites, RNA in situ); 1 more
- im:7151712: (Segmentation:20-25 somites, RNA in situ); (Segmentation:26+ somites, RNA in situ); 1 more
- hes3: (Pharyngula:Prim-25, RNA in situ); (Pharyngula:Prim-15, RNA in situ); 3 more
- hoxc12b: (Pharyngula:High-pec, RNA in situ); (Larval:Day 5, RNA in situ); 1 more
- khdrbs2: (Pharyngula:Prim-5, RNA in situ) PMID:29354154
- gpr132b: (Pharyngula:Prim-5, RNA in situ) PMID:30139917
- pvalb6: (Segmentation:20-25 somites, RNA in situ); (Pharyngula:Prim-25, RNA in situ); 3 more
- nkx2-9: (Pharyngula:Prim-5, RNA in situ) PMID:16888327; (Pharyngula:Prim-5, RNA in situ) PMID:24595292
- slc6a1b: (Pharyngula:Prim-15, RNA in situ); (Segmentation:26+ somites, RNA in situ); 5 more
- slitrk4: (Larval:Protruding-mouth, RNA in situ) PMID:24123428
- tpbg1b: (Segmentation:20-25 somites, RNA in situ); (Pharyngula:Prim-5, RNA in situ); 1 more
- sp1: (Adult, western) PMID:21040790
- shmt2: (Adult, RT-PCR) PMID:17664250
- sp8a: (Pharyngula:Prim-5, RNA in situ); (Pharyngula:Prim-15, RNA in situ); 5 more
- dpysl4: (Pharyngula:Prim-5, RNA in situ) PMID:15922676
- nrg1 (neuregulin 1): (Pharyngula:Prim-15, RNA in situ) PMID:21965611; (Pharyngula:Prim-5, RNA in situ) PMID:18599505
- hells (helicase, lymphoid specific): (Pharyngula:Prim-5, RNA in situ)
- tgfbr3: (Pharyngula:High-pec, immunohistochemistry) PMID:26174808
- atp6v1c1b: (Segmentation:20-25 somites, RNA in situ); (Pharyngula:Prim-5, RNA in situ); 1 more
- smad3b: (Pharyngula:Prim-25, RNA in situ) PMID:12112463; (Pharyngula:Prim-5, RNA in situ) PMID:12112463
- qkib: (Larval:Protruding-mouth, RNA in situ) PMID:26727370
- tshz1 (teashirt zinc finger homeobox 1): (Pharyngula:Prim-5, RNA in situ) PMID:17035100
- setb: (Pharyngula:Prim-25, RNA in situ)
- cdkn1ca (cyclin dependent kinase inhibitor 1Ca): (Pharyngula:Prim-25, RNA in situ); (Segmentation:26+ somites, RNA in situ); 3 more
- arl4cb: (Segmentation:26+ somites, RNA in situ); (Pharyngula:Prim-5, RNA in situ); 3 more
- mical3b: (Larval:Protruding-mouth, RNA in situ) PMID:21035094
- hs6st1a: (Pharyngula:Prim-5, RNA in situ) PMID:17075883
- fgf18a: (Pharyngula:Prim-5, RNA in situ) PMID:19562753
- sb:cb597: (Pharyngula:Prim-5, RNA in situ); (Segmentation:20-25 somites, RNA in situ); 1 more
- skp2 (S-phase kinase-associated protein 2, E3 ubiquitin protein ligase): (Pharyngula:Prim-25, RNA in situ); (Pharyngula:Prim-15, RNA in situ)
- jag1a: (Pharyngula:High-pec, RNA in situ); (Pharyngula:Prim-5, RNA in situ) PMID:15830385; 6 more
- tfdp2: (Pharyngula:Prim-5, RNA in situ)
- map3k4: (Segmentation:20-25 somites, RNA in situ); (Pharyngula:Prim-5, RNA in situ); 5 more
- flrt1b: (Pharyngula:Prim-15, RNA in situ); (Pharyngula:Prim-25, RNA in situ); 3 more
- barhl2: (Hatching:Long-pec, RNA in situ); (Larval:Protruding-mouth, RNA in situ); 1 more
- trim69: (Pharyngula:Prim-5, RNA in situ) PMID:27031046
- midn: (Segmentation:26+ somites, RNA in situ); (Pharyngula:Prim-5, RNA in situ); 3 more
- dnajb11: (Pharyngula:Prim-5, RNA in situ); (Segmentation:20-25 somites, RNA in situ); 1 more
- unc5b: (Segmentation:20-25 somites, RNA in situ); (Pharyngula:Prim-5, RNA in situ); 2 more
- ascl1a: (Segmentation:20-25 somites, RNA in situ); (Pharyngula:High-pec, RNA in situ); 8 more
- slc6a5: (Pharyngula:Prim-25, RNA in situ) PMID:18761336; (Pharyngula:Prim-25, RNA in situ) PMID:16014722; 7 more
- rgs7a: (Pharyngula:Prim-5, RNA in situ); (Segmentation:20-25 somites, RNA in situ); 3 more
- morn3: (Pharyngula:Prim-15, RNA in situ); (Pharyngula:Prim-25, RNA in situ)
- gnai2a: (Segmentation:20-25 somites, RNA in situ); (Segmentation:26+ somites, RNA in situ); 1 more
- gjb1a: (Adult, RT-PCR) PMID:18649188
- ccnf: (Segmentation:26+ somites, RNA in situ); (Segmentation:20-25 somites, RNA in situ); 3 more
- zic2a: (Pharyngula:Prim-15, RNA in situ); (Pharyngula:Prim-5, RNA in situ) PMID:18248235; 6 more
- cyp26b1: (Larval:Protruding-mouth, RNA in situ) PMID:18927157
- foxp2: (Larval:Protruding-mouth, RNA in situ) PMID:34650032; (Hatching:Pec-fin, RNA in situ) PMID:16028276
- nrip1b: (Segmentation:20-25 somites, RNA in situ); (Segmentation:26+ somites, RNA in situ); 1 more
- chst14: (Adult, RNA in situ) PMID:30339470
- nkx2.2a: (Hatching:Pec-fin, RNA in situ) PMID:15677724; (Pharyngula:Prim-5, RNA in situ) PMID:17994542; 23 more
- myo16: (Pharyngula:Prim-15, RNA in situ); (Pharyngula:Prim-25, RNA in situ)
- nf1b: (Pharyngula:Prim-5, RNA in situ) PMID:19966217; (Hatching:Long-pec, RNA in situ) PMID:19966217
- ntn1b: (Hatching:Pec-fin, RNA in situ) PMID:15677724; (Pharyngula:Prim-5, RNA in situ) PMID:19605629
- phf21ab: (Pharyngula:Prim-5, RNA in situ) PMID:22770980
- mapk15: (Pharyngula:Prim-25, RNA in situ); (Pharyngula:Prim-15, RNA in situ); 3 more
- helb: (Segmentation:20-25 somites, RNA in situ); (Segmentation:26+ somites, RNA in situ); 1 more
- cercam: (Pharyngula:Prim-25, RNA in situ); (Segmentation:26+ somites, RNA in situ); 3 more
- meis2a: (Hatching:Long-pec, RNA in situ) PMID:23559552; (Segmentation:26+ somites, RNA in situ); 7 more
- rab14: (Pharyngula:Prim-15, RNA in situ); (Pharyngula:Prim-25, RNA in situ)
- fgfr3: (Pharyngula:Prim-25, RNA in situ); (Pharyngula:Prim-5, RNA in situ) PMID:23850987; 5 more
- hspb1: (Hatching:Long-pec, RNA in situ) PMID:18161059; (Hatching:Long-pec, RNA in situ); 10 more
- sfxn1 (sideroflexin 1): (Pharyngula:Prim-25, RNA in situ); (Pharyngula:Prim-15, RNA in situ); 2 more
- tac3a: (Adult, RT-PCR) PMID:22430310
- ncam1b: (Segmentation:20-25 somites, RNA in situ); (Pharyngula:Prim-25, RNA in situ); 6 more
- rgs4: (Pharyngula:High-pec, RNA in situ); (Hatching:Long-pec, RNA in situ)
- isl2a (ISL LIM homeobox 2a): (Segmentation:20-25 somites, RNA in situ); (Hatching:Long-pec, RNA in situ) PMID:20020044; 10 more
- desi2: (Segmentation:26+ somites, RNA in situ); (Pharyngula:Prim-5, RNA in situ); 1 more
- ngly1: (Larval:Day 6, RNA in situ) PMID:35769264
- rbfox3a: (Hatching:Long-pec, RNA in situ) PMID:26952657; (Pharyngula:Prim-5, RNA in situ) PMID:26952657; 1 more
- rhbdl3: (Pharyngula:Prim-25, RNA in situ); (Segmentation:20-25 somites, RNA in situ); 3 more
- tagln3b: (Segmentation:26+ somites, RNA in situ); (Pharyngula:High-pec, RNA in situ); 5 more
- ppp1r14aa: (Larval:Day 4, RNA in situ) PMID:20549738
- hcrt: (Larval:Day 5, immunohistochemistry) PMID:17182791
- chrm2a (cholinergic receptor, muscarinic 2a): (Pharyngula:Prim-15, RNA in situ); (Segmentation:20-25 somites, RNA in situ); 3 more
- mafaa: (Hatching:Long-pec, RNA in situ); (Pharyngula:Prim-5, RNA in situ); 5 more
- cybb: (Pharyngula:Prim-25, RNA in situ) PMID:26662995; (Pharyngula:Prim-5, RNA in situ) PMID:26662995; 1 more
- trip11: (Pharyngula:Prim-5, RNA in situ); (Segmentation:26+ somites, RNA in situ); 1 more
- gas6: (Pharyngula:Prim-25, RNA in situ); (Pharyngula:Prim-5, RNA in situ); 3 more
- drc2: (Hatching:Long-pec, RNA in situ) PMID:24094744
- cnp: (Pharyngula:Prim-25, RNA in situ); (Pharyngula:Prim-15, RNA in situ); 3 more
- ca16b (carbonic anhydrase XVI b): (Pharyngula:Prim-5, RNA in situ)
- sncgb (synuclein, gamma b (breast cancer-specific protein 1)): (Segmentation:26+ somites, RNA in situ); (Segmentation:20-25 somites, RNA in situ); 5 more
- pik3ip1: (Pharyngula:Prim-15, RNA in situ); (Segmentation:20-25 somites, RNA in situ); 3 more
- zgc:172136: (Pharyngula:Prim-15, RNA in situ); (Segmentation:20-25 somites, RNA in situ); 3 more
- gnai2b (G protein subunit alpha i2b): (Segmentation:20-25 somites, RNA in situ); (Pharyngula:Prim-5, RNA in situ); 1 more
- lsm7: (Pharyngula:Prim-5, RNA in situ) PMID:35047835; (Hatching:Long-pec, RNA in situ) PMID:35047835
- efna1b: (Segmentation:20-25 somites, RNA in situ); (Pharyngula:Prim-25, RNA in situ); 3 more
- kiaa0513: (Pharyngula:Prim-5, RNA in situ); (Segmentation:20-25 somites, RNA in situ); 1 more
- calb2a: (Pharyngula:Prim-5, RNA in situ) PMID:28396290; (Pharyngula:Prim-5, RNA in situ); 11 more
- hs3st3b1a: (Hatching:Long-pec, RNA in situ) PMID:17075882; (Pharyngula:Prim-5, RNA in situ) PMID:17075882
- wnt1: (Segmentation:20-25 somites, RNA in situ); (Pharyngula:Prim-5, RNA in situ) PMID:22898304; 3 more
- cadm1b (cell adhesion molecule 1b): (Hatching:Long-pec, RNA in situ); (Segmentation:20-25 somites, RNA in situ); 6 more
- ttyh2l: (Pharyngula:Prim-15, RNA in situ); (Pharyngula:Prim-25, RNA in situ)
- gabra1: (Hatching:Long-pec, RNA in situ) PMID:30324621
- casr: (Juvenile:Days 30-44, RNA in situ) PMID:23911792; (Juvenile:Days 30-44, immunohistochemistry) PMID:23911792
- tdh: (Pharyngula:Prim-15, RNA in situ); (Segmentation:20-25 somites, RNA in situ); 3 more
- tunar: (Larval:Protruding-mouth, RNA in situ) PMID:24530304
- dpysl5b: (Pharyngula:Prim-5, RNA in situ) PMID:15922676
- lamc3: (Hatching:Long-pec, RNA in situ) PMID:21246659
- dnajb13 (DnaJ heat shock protein family (Hsp40) member B13): (Pharyngula:Prim-25, RNA in situ); (Pharyngula:Prim-5, RNA in situ); 3 more
- bhlhe40: (Pharyngula:Prim-15, RNA in situ) PMID:16678499; (Pharyngula:High-pec, RNA in situ) PMID:16678499; 1 more
- slc7a14a: (Adult, RT-PCR) PMID:31921845
- hs3st3b1b: (Pharyngula:Prim-25, RNA in situ) PMID:17075882; (Hatching:Long-pec, RNA in situ) PMID:17075882; 3 more
- lamc1: (Hatching:Long-pec, RNA in situ) PMID:21246659; (Pharyngula:Prim-5, RNA in situ) PMID:21246659; 1 more
- micall2a: (Segmentation:20-25 somites, RNA in situ); (Pharyngula:High-pec, RNA in situ); 5 more
- slc12a5b: (Larval:Protruding-mouth, RNA in situ) PMID:23300475
- cdx4: (Segmentation:26+ somites, RNA in situ); (Pharyngula:Prim-25, RNA in situ); 3 more
- sft2d2a: (Adult, RT-PCR) PMID:24465396
- smad1: (Hatching:Long-pec, RNA in situ); (Segmentation:20-25 somites, RNA in situ); 3 more
- wnt2: (Pharyngula:Prim-5, RNA in situ); (Segmentation:26+ somites, RNA in situ); 1 more
- dmbx1b (diencephalon/mesencephalon homeobox 1b): (Hatching:Long-pec, RNA in situ); (Pharyngula:High-pec, RNA in situ)
- tmem18: (Adult, RT-PCR) PMID:33086065
- syt13: (Pharyngula:Prim-5, RNA in situ); (Pharyngula:Prim-25, RNA in situ); 3 more
- her12: (Hatching:Long-pec, RNA in situ); (Pharyngula:High-pec, RNA in situ)
- hoxb1a: (Pharyngula:Prim-5, RNA in situ) PMID:18167555
- gata3: (Segmentation:26+ somites, RNA in situ); (Pharyngula:Prim-5, RNA in situ); 4 more
- ephx2: (Segmentation:26+ somites, RNA in situ); (Segmentation:20-25 somites, RNA in situ); 1 more
- ryr2a: (Hatching:Long-pec, RNA in situ) PMID:22168922; (Pharyngula:Prim-5, RNA in situ) PMID:31383689
- tacc2: (Segmentation:26+ somites, RNA in situ); (Segmentation:20-25 somites, RNA in situ); 3 more
- enc3: (Segmentation:26+ somites, RNA in situ); (Segmentation:20-25 somites, RNA in situ); 2 more
- aclya: (Hatching:Long-pec, RNA in situ); (Pharyngula:Prim-25, RNA in situ); 5 more
- grin2ab: (Larval:Day 5, RNA in situ) PMID:40664506
- glra4a: (Pharyngula:High-pec, RNA in situ); (Pharyngula:Prim-5, RNA in situ) PMID:16763051; 4 more
- stmn1a: (Pharyngula:High-pec, RNA in situ); (Hatching:Long-pec, RNA in situ)
- sb:eu538: (Pharyngula:Prim-5, RNA in situ); (Segmentation:26+ somites, RNA in situ); 3 more
- dpysl3: (Pharyngula:Prim-5, RNA in situ) PMID:15922676; (Pharyngula:Prim-5, RNA in situ) PMID:22898304
- clstn1: (Pharyngula:Prim-5, RNA in situ) PMID:25009257; (Pharyngula:Prim-15, RNA in situ); 5 more
- plk1: (Pharyngula:Prim-15, RNA in situ); (Pharyngula:Prim-5, RNA in situ) PMID:20553902; 1 more
- si:ch211-180f4.1: (Segmentation:20-25 somites, RNA in situ); (Pharyngula:Prim-5, RNA in situ); 1 more
- hoxd12a: (Pharyngula:Prim-5, RNA in situ); (Pharyngula:Prim-15, RNA in situ); 3 more
- lrrc4cb: (Pharyngula:Prim-25, RNA in situ); (Segmentation:26+ somites, RNA in situ); 5 more
- p2rx3a: (Hatching:Long-pec, RNA in situ) PMID:25255244
- lnx2a (ligand of numb-protein X 2a): (Pharyngula:Prim-5, RNA in situ) PMID:26392552
- hoxb5a: (Hatching:Long-pec, RNA in situ); (Pharyngula:Prim-5, RNA in situ) PMID:18167555; 6 more
- kif1b (kinesin family member 1B): (Hatching:Long-pec, RNA in situ) PMID:31541015; (Pharyngula:Prim-5, RNA in situ) PMID:31541015
- nkx6-1: (Pharyngula:Prim-5, RNA in situ) PMID:23516276; (Pharyngula:High-pec, RNA in situ) PMID:15456722; 9 more
- jag1b: (Pharyngula:Prim-5, RNA in situ) PMID:17389390
- atxn7 (ataxin 7): (Adult, RT-PCR) PMID:23226359
- id:ibd2611: (Pharyngula:Prim-5, RNA in situ)
- camkvb: (Pharyngula:Prim-15, RNA in situ) PMID:16450396; (Pharyngula:Prim-15, RNA in situ); 7 more
- calm1b: (Pharyngula:Prim-15, RNA in situ); (Pharyngula:Prim-5, RNA in situ); 3 more
- st8sia5: (Pharyngula:Prim-5, RNA in situ) PMID:18642128
- rab11fip5a: (Larval:Day 4, RNA in situ) PMID:32973079
- tbx16: (Pharyngula:Prim-25, RNA in situ); (Segmentation:26+ somites, RNA in situ); 5 more
- hk1: (Pharyngula:Prim-5, RNA in situ); (Pharyngula:Prim-5, RNA in situ) PMID:29913146; 4 more
- hoxb5b: (Pharyngula:Prim-5, RNA in situ)
- ppp3cb: (Larval:Protruding-mouth, RNA in situ); (Hatching:Long-pec, RNA in situ)
- atp6v1b2a: (Segmentation:26+ somites, RNA in situ); (Pharyngula:Prim-15, RNA in situ); 3 more
- wu:fq20e08: (Hatching:Long-pec, RNA in situ); (Pharyngula:Prim-5, RNA in situ); 1 more
- pacsin1b: (Pharyngula:Prim-5, RNA in situ) PMID:23203810; (Hatching:Long-pec, RNA in situ) PMID:23203810
- htr1aa: (Larval:Day 6, RT-PCR) PMID:17761399
- wdr37: (Larval:Protruding-mouth, RNA in situ) PMID:31327510
- meig1: (Pharyngula:High-pec, RNA in situ); (Segmentation:26+ somites, RNA in situ); 5 more
- scn12aa: (Hatching:Long-pec, RNA in situ) PMID:20339120; (Adult, RT-PCR) PMID:16830092
- ascl1b: (Segmentation:26+ somites, RNA in situ); (Pharyngula:Prim-15, RNA in situ); 4 more
- gli2b: (Hatching:Long-pec, RNA in situ) PMID:15614761
- tjp2a (tight junction protein 2a (zona occludens 2)): (Larval:Day 4, RNA in situ) PMID:17632043; (Pharyngula:Prim-5, RNA in situ) PMID:17632043
- aldh1a2: (Pharyngula:Prim-15, RNA in situ) PMID:20081195; (Hatching:Pec-fin, RNA in situ) PMID:11688558
- pdzrn4: (Segmentation:20-25 somites, RNA in situ); (Hatching:Long-pec, RNA in situ); 5 more
- pak1: (Segmentation:20-25 somites, RNA in situ); (Pharyngula:Prim-15, RNA in situ); 3 more
- pcdh7b: (Pharyngula:Prim-15, RNA in situ); (Pharyngula:High-pec, RNA in situ); 5 more
- cdk2: (Adult, RT-PCR) PMID:24465396
- bmp2b: (Larval:Protruding-mouth, RNA in situ) PMID:36332886
- igf2r: (Pharyngula:Prim-5, RNA in situ) PMID:16411117
- amph: (Pharyngula:Prim-5, RNA in situ)
- maptb: (Pharyngula:Prim-5, RNA in situ) PMID:19584432; (Hatching:Long-pec, RNA in situ) PMID:19584432
- efnb3b: (Segmentation:20-25 somites, RNA in situ); (Segmentation:26+ somites, RNA in situ); 3 more
- snai2: (Segmentation:20-25 somites, RNA in situ); (Pharyngula:Prim-25, RNA in situ); 3 more
- nlgn2b: (Hatching:Long-pec, RNA in situ) PMID:20063411; (Pharyngula:Prim-5, RNA in situ) PMID:20063411
- chrna2b: (Segmentation:26+ somites, RNA in situ); (Pharyngula:Prim-15, RNA in situ); 5 more
- wu:fq34f01: (Larval:Protruding-mouth, RNA in situ)
- gja8b: (Adult, RT-PCR) PMID:18649188
- pak2a: (Hatching:Long-pec, RNA in situ) PMID:17715297; (Pharyngula:Prim-25, RNA in situ) PMID:17715297
- kctd15a: (Pharyngula:Prim-15, RNA in situ); (Hatching:Long-pec, RNA in situ); 5 more
- gjd2b: (Hatching:Pec-fin, RNA in situ) PMID:23939687; (Segmentation:20-25 somites, RNA in situ); 9 more
- rtca: (Segmentation:20-25 somites, RNA in situ); (Pharyngula:Prim-15, RNA in situ); 3 more
- creb1a: (Adult, immunohistochemistry) PMID:17531969
- tspo: (Adult, RT-PCR) PMID:19723704
- pthlha: (Larval:Day 6, RNA in situ) PMID:22761277
- efhc1: (Pharyngula:Prim-5, RNA in situ); (Segmentation:20-25 somites, RNA in situ); 3 more
- nr2f1b: (Pharyngula:Prim-25, RNA in situ); (Pharyngula:Prim-25, RNA in situ) PMID:38850245; 7 more
- uncx: (Pharyngula:Prim-5, RNA in situ) PMID:31193955
- syt4: (Pharyngula:Prim-5, RNA in situ); (Segmentation:26+ somites, RNA in situ); 1 more
- sox21b: (Pharyngula:Prim-5, RNA in situ) PMID:21492149
- dnai4: (Segmentation:26+ somites, RNA in situ); (Pharyngula:Prim-5, RNA in situ); 3 more
- srrm4: (Pharyngula:Prim-5, RNA in situ); (Segmentation:20-25 somites, RNA in situ); 1 more
- rfx2: (Segmentation:20-25 somites, RNA in situ); (Segmentation:26+ somites, RNA in situ); 1 more
- ache: (Larval:Protruding-mouth, RNA in situ) PMID:32948826; (Hatching:Long-pec, RNA in situ); 8 more
- her2: (Hatching:Long-pec, RNA in situ) PMID:25446033; (Pharyngula:Prim-5, RNA in situ) PMID:25446033; 2 more
- foxj1a: (Pharyngula:Prim-5, RNA in situ) PMID:20937855; (Hatching:Long-pec, RNA in situ) PMID:32312952; 1 more
- csgalnact2: (Larval:Protruding-mouth, RNA in situ) PMID:23703795
- kdm6bb: (Hatching:Long-pec, RNA in situ) PMID:29378332
- ephb4a: (Pharyngula:Prim-25, RNA in situ); (Pharyngula:High-pec, RNA in situ); 5 more
- seta: (Pharyngula:Prim-5, RNA in situ) PMID:27754889
- pcdh17 (protocadherin 17): (Pharyngula:Prim-5, RNA in situ) PMID:19449025; (Pharyngula:Prim-15, RNA in situ) PMID:19616130; 4 more
- npr3: (Segmentation:26+ somites, RNA in situ); (Pharyngula:Prim-25, RNA in situ); 4 more
- itga9: (Pharyngula:Prim-25, RNA in situ); (Pharyngula:Prim-15, RNA in situ)
- carmil2: (Pharyngula:Prim-5, RNA in situ) PMID:26426389; (Larval:Protruding-mouth, RNA in situ) PMID:26426389; 1 more
- slc1a2b: (Larval:Protruding-mouth, RNA in situ) PMID:34716961; (Larval:Day 4, RNA in situ) PMID:22094018; 2 more
- ddc: (Adult, RT-PCR) PMID:23940784
- ddb2: (Segmentation:20-25 somites, RNA in situ); (Pharyngula:Prim-5, RNA in situ); 1 more
- ppp1r12a: (Pharyngula:Prim-5, RNA in situ) PMID:27855159
- traf4a: (Pharyngula:Prim-25, RNA in situ) PMID:15749085
- tcf7: (Pharyngula:Prim-5, RNA in situ) PMID:15765502; (Pharyngula:Prim-5, RNA in situ) PMID:18062957
- nsg2: (Pharyngula:Prim-5, RNA in situ) PMID:19760447
- gjb8: (Adult, RT-PCR) PMID:18649188
- drd4-rs: (Larval:Day 5, RNA in situ) PMID:16764679
- galnt17: (Pharyngula:Prim-5, RNA in situ) PMID:25026003
- slc16a1b: (Pharyngula:Prim-25, RNA in situ); (Segmentation:26+ somites, RNA in situ); 5 more
- atp2b1a: (Pharyngula:Prim-25, RNA in situ); (Pharyngula:High-pec, RNA in situ); 2 more
- cdkl1: (Pharyngula:Prim-5, RNA in situ) PMID:21747697
- cfap161 (cilia and flagella associated protein 161): (Segmentation:20-25 somites, RNA in situ); (Hatching:Long-pec, RNA in situ) PMID:24094744; 4 more
- hoxa2b: (Pharyngula:Prim-15, RNA in situ); (Pharyngula:Prim-25, RNA in situ); 3 more

Structure: spinal cord
Identifier: ZFA:0000075
Synonyms: medulla spinalis
Parent terms: is a anatomical entity; is a cavitated compound organ; part of central nervous system
Child terms with annotated genes: dorsal funiculus (2); lateral funiculus (2); ventral funiculus (5); dorsal horn spinal cord (7); ventral horn spinal cord (6); spinal cord interneuron (88); floor plate spinal cord region (35); central canal (19); lateral wall spinal cord (1); roof plate spinal cord region (7); spinal neuromere (1); spinal nerve root (6)
